Organism: Homo sapiens
Source: Enrichr library Azimuth Cell Types 2021
Set type: marker genes of a cell type
Resource: https://azimuth.hubmapconsortium.org/

Genes (10):
- SLPI (secretory leukocyte peptidase inhibitor)
- MSMB (microseminoprotein beta)
- SCGB3A1 (secretoglobin family 3A member 1)
- WFDC2 (WAP four-disulfide core domain 2)
- LCN2 (lipocalin 2)
- SCGB1A1 (secretoglobin family 1A member 1)
- SAA1 (serum amyloid A1)
- RARRES1 (retinoic acid receptor responder 1)
- BPIFB1 (BPI fold containing family B member 1)
- MUC5B (mucin 5B, oligomeric mucus/gel-forming)

Set: Mucous CL0000319
